# GOMF_TELOMERIC_REPEAT_DNA_BINDING

Organism: Homo sapiens
Source: MSigDB 2026.2.Hs, GO molecular function

telomeric repeat DNA binding

Members (38):
ACD, APEX1, BLM, CTC1, HMBOX1, HNRNPA1, HNRNPA2B1, HNRNPD, NABP2, NUCLEOLIN, PIF1, POT1, PURA, RAD50, RPA1, RPA2, RPA4, SMG1, SMG5, SMG6, SMG7, STN1, TELO2, TEN1, TERF1,
TERF2, TERF2IP, TERT, TINF2, TP53BP1, UPF1, UPF2, UPF3A, WRN, XRCC5, XRCC6, ZBTB10, ZBTB48

Exact source: GO:0042162
